Organism: Escherichia coli K-12
Source: Gene Ontology annotations
Aspect: biological process
Evidence codes: IGI genetic interaction; IMP mutant phenotype

Genes annotated directly (2):
- pta (phosphate acetyltransferase): acts upstream of or within, IMP PMID:21941
- ackA: acts upstream of or within, IGI with tdcD PMID:9484901

GO term: acetate biosynthetic process
The chemical reactions and pathways resulting in the formation of acetate, the anion of acetic acid.
Identifier: GO:0019413
Synonyms: acetate anabolism; acetate biosynthesis; acetate formation; acetate synthesis
Parent terms: is a acetate metabolic process; is a monocarboxylic acid biosynthetic process
